GO term: bis(monoacylglycero)phosphate synthase activity
Species: Rattus norvegicus
Database: Gene Ontology annotations
Description: Catalysis of the reaction: 2 3-acyl-sn-glycero-1-phospho-(1'-sn-glycerol) = 3-acyl-sn-glycero-1-phospho-(3'-acyl-1'-sn-glycerol) + sn-glycero-1-phospho-(1'-sn-glycerol).
Identifier: GO:0160121
Parent terms: is a acyltransferase activity, transferring groups other than amino-acyl groups
Aspect: molecular function
Evidence codes: ISO sequence orthology

Genes annotated directly (1):
- Cln5 (CLN5 lysosomal BMP synthase): enables, ISO
